Organism: Homo sapiens
Source: Harmonizome dataset PFOCR Pathway Figure Associations 2024
Set type: pathway
Association: protein-pathway associations extracted from figures in published literature
Measurement: association by literature curation

Genes (11):
- ATM (ATM serine/threonine kinase)
- BRCA2 (BRCA2 DNA repair associated)
- RAD51 (RAD51 recombinase)
- BRCA1 (BRCA1 DNA repair associated)
- MDC1 (mediator of DNA damage checkpoint 1)
- RAD52 (RAD52 DNA repair protein)
- PML (PML nuclear body scaffold)
- MRE11 (MRE11 double strand break repair nuclease)
- RAD50 (RAD50 double strand break repair protein)
- ATRIP (ATR interacting protein)
- ATR (ATR checkpoint kinase)

Gene set: PMC2714185__F3
Major regulatory steps in the process of DNA damage response (DDR) (Pathway Figure Optical Character Recognition, )
Study: PMC2714185
Link: https://pfocr.wikipathways.org/figures/PMC2714185__F3.html
